HSC-2
Homo sapiens, Harmonizome dataset Sanger Dependency Map Cancer Cell Line Proteomics

cell line derived from Oral Cavity Carcinoma Tumour (Cell Model Passports, SIDM00590)

Link: https://cellmodelpassports.sanger.ac.uk/passports/SIDM00590
Set type: cell line
Association: gene-cell line associations by differential expression of genes across cell lines
Measurement: protein expression by mass spectrometry

Higher abundance (99):
- SNRNP200 (small nuclear ribonucleoprotein U5 subunit 200)
- NDUFA9 (NADH:ubiquinone oxidoreductase subunit A9)
- SLC4A7 (solute carrier family 4 member 7)
- GNAI3 (G protein subunit alpha i3)
- NAT10 (N-acetyltransferase 10)
- MKKS (MKKS centrosomal shuttling protein)
- LOC105371061
- KRT5 (keratin 5)
- NKPD1 (NTPase KAP family P-loop domain containing 1)
- HEATR1 (HEAT repeat containing 1)
- PRPF6 (pre-mRNA processing factor 6)
- SEMA5A (semaphorin 5A)
- KRT9 (keratin 9)
- PTGFRN (prostaglandin F2 receptor inhibitor)
- SIL1 (SIL1 nucleotide exchange factor)
- LOC442389
- SEC61B (SEC61 translocon subunit beta)
- CMAS (cytidine monophosphate N-acetylneuraminic acid synthetase)
- KRT24 (keratin 24)
- JAG1 (jagged canonical Notch ligand 1)
- AGRN (agrin)
- AASTH16
- MRPS17 (mitochondrial ribosomal protein S17)
- MYBBP1A (MYB binding protein 1a)
- NUP155 (nucleoporin 155)
- CLPB (ClpB family mitochondrial disaggregase)
- DDX47 (DEAD-box helicase 47)
- AAAS (aladin WD repeat nucleoporin)
- DHRS7 (dehydrogenase/reductase 7)
- SF3B3 (splicing factor 3b subunit 3)
- SPCS3 (signal peptidase complex subunit 3)
- ITGB4 (integrin subunit beta 4)
- LAMA5 (laminin subunit alpha 5)
- SDHA (succinate dehydrogenase complex flavoprotein subunit A)
- TMEM126A (transmembrane protein 126A)
- MYO1B (myosin IB)
- HAUS6 (HAUS augmin like complex subunit 6)
- SLC3A2 (solute carrier family 3 member 2)
- PTPN1 (protein tyrosine phosphatase non-receptor type 1)
- ATP1B3 (ATPase Na+/K+ transporting subunit beta 3)
- MGAT1 (alpha-1,3-mannosyl-glycoprotein 2-beta-N-acetylglucosaminyltransferase)
- HYOU1 (hypoxia up-regulated 1)
- TXNL4A (thioredoxin like 4A)
- SUMF2 (sulfatase modifying factor 2)
- WAC (WW domain containing adaptor with coiled-coil)
- ITGA6 (integrin subunit alpha 6)
- KRT17 (keratin 17)
- ATL2 (atlastin GTPase 2)
- EFTUD2 (elongation factor Tu GTP binding domain containing 2)
- CEPT1 (choline/ethanolamine phosphotransferase 1)
- TBC1D15 (TBC1 domain family member 15)
- PHLDA1 (pleckstrin homology like domain family A member 1)
- MOGS (mannosyl-oligosaccharide glucosidase)
- TMED2 (transmembrane p24 trafficking protein 2)
- SACM1L (SAC1 like phosphatidylinositide phosphatase)
- KRT14 (keratin 14)
- PI4K2B (phosphatidylinositol 4-kinase type 2 beta)
- DDX50 (DExD-box helicase 50)
- TBL3 (transducin beta like 3)
- ABHD12 (abhydrolase domain containing 12, lysophospholipase)
- MTMR11 (myotubularin related protein 11)
- CALR (calreticulin)
- DNAJB11 (DnaJ heat shock protein family (Hsp40) member B11)
- DNAJC3 (DnaJ heat shock protein family (Hsp40) member C3)
- FNDC3A (fibronectin type III domain containing 3A)
- VN1R110P (vomeronasal 1 receptor 110 pseudogene)
- NEO1 (neogenin 1)
- MANF (mesencephalic astrocyte derived neurotrophic factor)
- LAMB3 (laminin subunit beta 3)
- HSP90B1 (heat shock protein 90 beta family member 1)
- DHX15 (DEAH-box helicase 15)
- OPA1 (OPA1 mitochondrial dynamin like GTPase)
- TRABD (TraB domain containing)
- CSNK1A1 (casein kinase 1 alpha 1)
- LRRC8A (leucine rich repeat containing 8 VRAC subunit A)
- TMEM11 (transmembrane protein 11)
- HSPA5 (heat shock protein family A (Hsp70) member 5)
- EGFR (epidermal growth factor receptor)
- ALG11 (ALG11 alpha-1,2-mannosyltransferase)
- F3 (coagulation factor III, tissue factor)
- CHPF (chondroitin polymerizing factor)
- STX5 (syntaxin 5)
- THBS1 (thrombospondin 1)
- MYO3B (myosin IIIB)
- PDE3A (phosphodiesterase 3A)
- PHLDA2 (pleckstrin homology like domain family A member 2)
- SLC7A5 (solute carrier family 7 member 5)
- VWA5A (von Willebrand factor A domain containing 5A)
- TMED9 (transmembrane p24 trafficking protein 9)
- BSG (basigin (Ok blood group))
- MED1 (mediator complex subunit 1)
- PRPF8 (pre-mRNA processing factor 8)
- EI24 (EI24 autophagy associated transmembrane protein)
- SRPRB (SRP receptor subunit beta)
- RCL1 (RNA terminal phosphate cyclase like 1)
- TMEM214 (transmembrane protein 214)
- RDH11 (retinol dehydrogenase 11)
- TYSND1 (trypsin like peroxisomal matrix peptidase 1)
- SEC61G (SEC61 translocon subunit gamma)

Lower abundance (99):
A2M ABAT ABCB6 ACTA2 ADH5 AGFG1 ANAPC1 APPL2 ARHGAP17 ARL6IP4 ASAP1 B3GNT3 BLVRB CCDC124 CDK16 CLMP CNOT3 COPD2 COPS4 COPS7B COX6A1 DCTD DDT DFFA DIP2B
DNAJC7 DYNLT1 EDC4 EDF1 EDIL3 EEF1A2 EIF1AD EMC8 FAM50A FILIP1 FUCA1 GDE1 GIGYF2 GLOD4 HAT1 HSPA14 LARP7 LOC105376797 LSM12 MAP2K2 MIEF1 MLKL MPG NAA10 NCKAP1
NFAT5 NIT1 NPEPPS NPLOC4 OGFR OTUD6B PATL1 PDCD1LG2 PEX19 PIH1D1 POLE4 PPID PPP4R2 PPP5C PSMD6 PSME4 PUM1 QDPR RABGGTA RABIF RAD18 RHOB RNA5SP229 RPIA RPL37
RPS15 RPTOR RTF1 SAMD9 SCEL SET SMAD4 SNAPIN SNRNP27 SNX5 SP3 SRSF2 SSB TAB1 TRMT61A UBAP2 UBE2K UBE4B UBQLN4 UBXN6 USP8 YTHDF1 ZCCHC3 ZNF24
